Organism: Candida albicans SC5314
Source: Gene Ontology annotations
Aspect: molecular function
Evidence codes: IBA biological aspect of ancestor; IDA direct assay; IEA electronic annotation; IGI genetic interaction; ISS sequence or structural similarity; NAS non-traceable author statement

Genes annotated directly (12):
- BEM2 (Bem2p): enables, IEA
- CAALFM_C207620WA (uncharacterized protein): enables, IEA
- CAALFM_C703480WA: enables, NAS PMID:12388749; IBA
- CAALFM_CR10390WA (TRAPP subunit): contributes to, IGI with SGD:S000002880 PMID:20949076
- CDC24: enables, ISS PMID:12582118
- CSC25: enables, IGI with SGD:S000004301 PMID:8477693; IDA PMID:8477693; IDA PMID:37526476; IBA
- DCK1: enables, IEA; IBA
- DCK2 (Dck2p): enables, IEA; IBA
- GEA2: enables, NAS PMID:15387822; IBA
- LTE1 (mitotic regulator): enables, IEA; IBA
- PFY1 (profilin): enables, IEA
- SEC12 (Sec12p): enables, NAS PMID:15387822; IEA

Genes annotated directly: contributes to, IBA (5):
GCD7 CAALFM_C405790WA CAALFM_CR03960CA CAALFM_C202870WA GCN3

Genes annotated directly: enables, IBA (15):
- GCD6 (translation initiation factor eIF2B catalytic subunit epsilon)
- MON2 (Mon2p)
- ROM2
- CAALFM_C702780WA
- SEC2
- CAALFM_CR07470WA
- SEC7
- CAALFM_C202840CA (uncharacterized protein)
- CAALFM_CR01490CA
- CAALFM_C601380CA (Ran GTPase-binding protein)
- EFB1 (translation elongation factor 1 subunit beta)
- TUS1
- BUD5
- VPS9
- GCD1 (translation initiation factor eIF2B subunit gamma)

GO term: guanyl-nucleotide exchange factor activity
Stimulates the exchange of GDP to GTP on a signaling GTPase, changing its conformation to its active form. Guanine nucleotide exchange factors (GEFs) act by stimulating the release of guanosine diphosphate (GDP) to allow binding of guanosine triphosphate (GTP), which is more abundant in the cell under normal cellular physiological conditions.
Identifier: GO:0005085
Synonyms: GDP-dissociation stimulator activity; GDS; GEF; guanyl-nucleotide release factor activity; guanyl-nucleotide releasing factor; Rho guanine nucleotide exchange factor
Parent terms: is a GTPase regulator activity
